Disease: Anaplastic astrocytoma
Species: Homo sapiens
Database: Orphanet rare diseases and associated genes
Description: A rare, high-grade, malignant glial tumor, histologically characterized by abundance of pleomorphic astrocytes and multiple mitotic figures, often associated with diffuse infiltration of the surrounding tissue, considerable edema and mass effect and involvement of the contralateral brain. Depending on the primary localization of the tumor, patients can present with signs of raised intracranial pressure (headache, vomiting, papilledema), seizures, progressive neurological deficits, and/or behavioral changes. The tumor is most commonly localized in the frontal and temporal lobes, brain stem and spinal cord.
Identifier: ORPHA:251589
Parent terms: is a High-grade astrocytoma

Associated genes (1):
- IDH2 (isocitrate dehydrogenase (NADP(+)) 2): biomarker tested, PMID:24993250 PMID:19228619 PMID:19554337
